Organism: Homo sapiens
Source: Enrichr library Virus-Host PPI P-HIPSTer 2020
Set type: human proteins that interact, or are predicted to interact, with a virus or viral protein
Resource: http://phipster.org/

Genes (15):
UBC B2M NMT1 ACTA1 UBD HLA-DMA ACTB ATM FN1 HLA-DOB GRB2 GSK3B SRC STAT1 STAT3

Gene list: Coxsackievirus A17 VP4
